GRK1 (G protein-coupled receptor kinase 1)
Homo sapiens, KEA3, PhosD.All library

Content: substrates predicted by PhosD

Predicted substrates (6):
- GRK1 (G protein-coupled receptor kinase 1)
- GRK2 (G protein-coupled receptor kinase 2)
- GRK5 (G protein-coupled receptor kinase 5)
- GRK6 (G protein-coupled receptor kinase 6)
- PRKCA (protein kinase C alpha)
- RHO (rhodopsin)
